Organism: Mus musculus
Source: DIANA-TarBase v9

Targets supported by HITS-CLIP (1):
Vhl

microRNA: mmu-miR-344d-2-5p
